Organism: Homo sapiens
Source: GTRD 20.06 (part 5 of 6)
Method: at least one ChIP-seq meta-cluster of the factor in the promoter, -1000 to +100 bp from the transcription start site

Bound genes, continued:
NUCB1-AS1, NUCB2, NUCKS1, NUCLEOLIN, NUDC, NUDCD1, NUDCD2, NUDCD3, NUDT1, NUDT13, NUDT16, NUDT16-DT, NUDT16L1, NUDT17, NUDT18, NUDT19, NUDT19P5, NUDT2, NUDT21, NUDT22, NUDT3, NUDT4, NUDT6, NUDT7, NUDT8,
NUDT9, NUF2, NUFIP1, NUFIP2, NUMA1, NUMBL, NUP107, NUP133, NUP153, NUP155, NUP160, NUP188, NUP205, NUP210, NUP210L, NUP210P1, NUP214, NUP35, NUP37, NUP42, NUP43, NUP50, NUP50-DT, NUP54, NUP58,
NUP62, NUP62CL, NUP85, NUP88, NUP93, NUP93-DT, NUP98, NUPR1, NUS1, NUSAP1, NUTF2, NUTM1, NUTM2A-AS1, NUTM2B-AS1, NVL, NXF1, NXN, NXPE3, NXT1, NXT2, NYAP2, NYNRIN, OAF, OARD1, OAS3,
OASL, OAT, OAZ1, OAZ2, OAZ3, OBSCN-AS1, OBSL1, OCEL1, OCIAD1, OCRL, ODAD1, ODAD3, ODAD4, ODAM, ODC1, ODF2, ODF2L, ODR4, OFD1, OGA, OGDH, OGDHL, OGFOD1, OGFOD2, OGFOD3,
OGFR, OGFR-AS1, OGG1, OGT, OIP5, OIP5-AS1, OLA1, OLFM1, OLFML1, OLFML2B, OLFML3, OLMALINC, OMA1, ONECUT1, ONECUT2, OPA1, OPA3, OPHN1, OPLAH, OPN3, OPN5, OPRK1, OPRM1, OPTN, OR1AB1P,
OR2I1, OR2Q1P, OR7E14P, OR7E158P, OR7E28P, OR7E36P, OR7E46P, OR8B6P, ORAI1, ORAI2, ORC1, ORC2, ORC3, ORC4, ORC5, ORC6, ORM1, ORMDL1, ORMDL2, ORMDL3, OS9, OSBP, OSBP2, OSBPL10, OSBPL11,
OSBPL3, OSBPL6, OSBPL7, OSBPL8, OSBPL9, OSCAR, OSCP1, OSER1, OSER1-DT, OSGEP, OSGEPL1, OSGEPL1-AS1, OSGIN1, OSGIN2, OSMR, OST4, OSTC, OSTF1, OSTM1, OTOA, OTOP2, OTOS, OTUB1, OTUB2, OTUD1,
OTUD3, OTUD4, OTUD5, OTUD6B, OTUD6B-AS1, OTUD7A, OTUD7B, OTULIN, OTULIN-DT, OTULINL, OTX1, OVCA2, OVGP1, OXA1L, OXA1L-DT, OXCT1, OXLD1, OXNAD1, OXR1, OXSM, OXSR1, OXT, OXTR, P2RX4, P2RX5,
P2RX6, P2RX7, P2RY2, P2RY6, P2RY8, P3H1, P3H2, P3H2-AS1, P3H3, P3H4, P4HA1, P4HA2, P4HB, P4HTM, PA2G4, PAAF1, PABIR1, PABIR2, PABIR3, PABPC1, PABPC1L, PABPN1, PACC1, PACRG, PACRGL,
PACS2, PACSIN2, PACSIN3, PADI1, PADI4, PAEP, PAF1, PAFAH1B1, PAFAH1B2, PAFAH1B3, PAFAH2, PAH, PAICS, PAIP1, PAIP2, PAIP2B, PAK1, PAK2, PAK4, PAK5, PALB2, PALM, PALM3, PALMD, PALS1,
PAM, PAM16, PAN2, PAN3, PANK1, PANK2, PANK3, PANK4, PANO1, PANX1, PAOX, PAPOLA, PAPOLG, PAPSS1, PAPSS2, PAQR3, PAQR4, PAQR9, PAQR9-AS1, PARAIL, PARD6A, PARD6B, PARD6G, PARG, PARGP1,
PARK7, PARL, PARM1, PARN, PARP1, PARP10, PARP11, PARP12, PARP14, PARP16, PARP2, PARP3, PARP4, PARP6, PARP9, PARPBP, PARS2, PART1, PARVB, PARVG, PASK, PATL1, PATL1-DT, PATL2, PATZ1,
PAWR, PAX6, PAX9, PAXBP1, PAXBP1-AS1, PAXIP1, PBK, PBLD, PBRM1, PBX1, PBX2, PC, PCAT19, PCAT7, PCBD1, PCBD2, PCBP1, PCBP1-AS1, PCBP2, PCBP4, PCCA, PCCB, PCDH10, PCDH10-DT, PCDH9,
PCDHA10, PCDHA7, PCDHA8, PCDHB10, PCDHB11, PCDHB12, PCDHB13, PCDHB14, PCDHB16, PCDHB17P, PCDHB18P, PCDHB2, PCDHB6, PCDHB7, PCDHB9, PCDHGA1, PCDHGB1, PCDHGB2, PCDHGB4, PCDHGB7, PCED1A, PCF11, PCGF1, PCGF3-AS1, PCGF5,
PCGF6, PCID2, PCIF1, PCK1, PCK2, PCLAF, PCLO, PCM1, PCMT1, PCMTD1, PCMTD2, PCNA, PCNP, PCNT, PCNX1, PCNX3, PCNX4, PCNX4-DT, PCOLCE, PCOLCE-AS1, PCP4, PCSK1, PCSK1N, PCSK4, PCSK5,
PCSK6, PCSK6-AS1, PCSK7, PCSK9, PCTP, PCYOX1, PCYOX1L, PCYT1A, PCYT2, PDAP1, PDCD10, PDCD11, PDCD2, PDCD2L, PDCD4, PDCD5, PDCD6, PDCD6IP, PDCD6IPP2, PDCD7, PDCL, PDCL3, PDE11A, PDE1B, PDE2A,
PDE2A-AS1, PDE3B, PDE4A, PDE4C, PDE4D, PDE4DIP, PDE4DIPP6, PDE5A, PDE6D, PDE7A, PDE7B-AS1, PDE8A, PDE9A, PDF, PDGFA, PDGFB, PDGFC, PDGFRA, PDGFRB, PDGFRL, PDHA1, PDHB, PDHX, PDIA3, PDIA4,
PDIA5, PDIA6, PDIK1L, PDK1, PDK2, PDK3, PDK4, PDLIM1, PDLIM2, PDLIM5, PDLIM7, PDP1, PDP2, PDPK1, PDPR, PDPR2P, PDRG1, PDS5A, PDS5B, PDSS1, PDSS2, PDXDC1, PDXDC2P, PDXDC2P-NPIPB14P, PDXK,
PDXP, PDXP-DT, PDZD11, PDZD2, PDZD7, PDZD8, PDZD9, PDZK1, PEA15, PEAK1, PEAK3, PEBP1, PECAM1, PECR, PEDS1, PEDS1-UBE2V1, PEF1, PEG10, PEG3, PELATON, PELI1, PELI2, PELI3, PELO, PELO-AS1,
PELP1, PELP1-DT, PEMT, PEPD, PER1, PER2, PER3, PERM1, PERP, PES1, PET100, PET117, PEX1, PEX10, PEX11A, PEX11B, PEX11G, PEX12, PEX13, PEX14, PEX16, PEX19, PEX2, PEX26, PEX3,
PEX39, PEX5, PEX5L-AS2, PEX6, PEX7, PFAS, PFDN1, PFDN2, PFDN4, PFDN5, PFDN6, PFKFB1, PFKFB2, PFKFB3, PFKFB3-AS1, PFKFB4, PFKL, PFKM, PFN2, PFN3, PFN4, PGAM1, PGAM5, PGAP1, PGAP2,
PGAP3, PGAP4, PGBD1, PGBD4, PGBD5, PGCKA1, PGD, PGF, PGGT1B, PGK1, PGLS, PGLS-DT, PGM1, PGM2, PGM2L1, PGM3, PGP, PGRMC1, PGRMC2, PGS1, PHACTR2, PHACTR4, PHAF1, PHAX, PHB1,
PHB2, PHC1, PHC2, PHC3, PHETA1, PHF1, PHF10, PHF11, PHF12, PHF13, PHF14, PHF19, PHF20, PHF20L1, PHF21A, PHF23, PHF3, PHF5A, PHF6, PHF7, PHF8, PHGDH, PHKA2, PHKB, PHKG1,
PHKG2, PHLDA1, PHLDA2, PHLDB1, PHLDB2, PHLDB3, PHLPP1, PHOSPHO1, PHOSPHO2, PHPT1, PHRF1, PHTF1, PHTF2, PHYH, PHYHD1, PHYHIP, PHYHIPL, PHYKPL, PI4K2A, PI4K2B, PI4KA, PI4KAP1, PI4KB, PIANP, PIAS1,
PIAS2, PIAS3, PIAS4, PIBF1, PICALM, PICK1, PICSAR, PIDD1, PIERCE1, PIERCE2, PIEZO1, PIEZO2, PIF1, PIGA, PIGB, PIGBOS1, PIGC, PIGF, PIGG, PIGH, PIGK, PIGL, PIGM, PIGN, PIGO,
PIGO-AS1, PIGP, PIGQ, PIGS, PIGT, PIGU, PIGV, PIGW, PIGX, PIH1D1, PIH1D2, PIK3AP1, PIK3C2A, PIK3C2B, PIK3C3, PIK3CA, PIK3CA-DT, PIK3CB, PIK3IP1, PIK3R1, PIK3R2, PIK3R3, PIK3R4, PIK3R5, PIKFYVE,
PIM1, PIM2, PIM3, PIMREG, PIN1, PIN1-DT, PIN4, PINK1, PINX1, PIP4K2A, PIP4K2B, PIP4K2C, PIP4P1, PIP4P2, PIP5K1A, PIP5K1B, PIP5K1C, PIP5KL1, PIPOX, PIR, PISD, PITHD1, PITPNA, PITPNA-AS1, PITPNB,
PITPNC1, PITPNM1, PITPNM3, PITRM1, PITX1, PITX1-AS1, PITX3, PIWIL2, PIWIL4, PJA1, PJA2, PJVK, PKD1, PKD1L2, PKD1P6, PKD2, PKDCC, PKHD1, PKIB, PKIG, PKLR, PKM, PKMYT1, PKN1, PKN2,
PKN3, PKNOX1, PKP2, PKP3, PKP4, PLA2G12A, PLA2G15, PLA2G2E, PLA2G4D, PLA2G4E-AS1, PLA2G6, PLAA, PLAAT3, PLAAT5, PLAC8, PLAC9, PLAC9P1, PLAG1, PLAGL2, PLAT, PLAUR, PLBD2, PLCB3, PLCB4, PLCD1,
PLCD3, PLCG1, PLCG1-AS1, PLCH1, PLCL1, PLCXD1, PLCXD2, PLD1, PLD2, PLD3, PLD6, PLEC, PLEKHA1, PLEKHA3, PLEKHA4, PLEKHA5, PLEKHA6, PLEKHA7, PLEKHA8, PLEKHA8P1, PLEKHB1, PLEKHB2, PLEKHF1, PLEKHF2, PLEKHG2,
PLEKHG3, PLEKHG4, PLEKHG5, PLEKHG6, PLEKHH1, PLEKHH2, PLEKHH3, PLEKHJ1, PLEKHM1, PLEKHM1P1, PLEKHM2, PLEKHM3, PLEKHN1, PLEKHO1, PLEKHO2, PLG, PLGRKT, PLIN1, PLIN2, PLIN3, PLIN5, PLK1, PLK2, PLK3, PLK4,
PLLP, PLOD2, PLOD3, PLPBP, PLPP1, PLPP3, PLPP5, PLPP6, PLPP7, PLPPR1, PLRG1, PLS1, PLS3, PLSCR1, PLSCR2, PLSCR3, PLSCR4, PLXDC1, PLXNB1, PLXNB3, PLXND1, PMAIP1, PMEL, PMEPA1, PMF1,
PMF1-BGLAP, PMFBP1, PML, PMM1, PMPCA, PMPCB, PMS1, PMS2, PMS2CL, PMS2P3, PMS2P4, PMVK, PNCK, PNISR, PNKD, PNKP, PNLIPRP2, PNMA8A, PNMA8C, PNN, PNN-AS1, PNO1, PNP, PNPLA2, PNPLA3,
PNPLA4, PNPLA6, PNPLA7, PNPLA8, PNPO, PNPT1, PNRC1, PNRC1-DT, PNRC2, POC1A, POC1B-GALNT4, POC5, POFUT1, POFUT2, POFUT3, POFUT4, POGK, POGLUT1, POGLUT2, POGZ, POLA1, POLB, POLD1, POLD2, POLD3,
POLD4, POLDIP2, POLDIP3, POLE, POLE3, POLE4, POLG, POLG-DT, POLG2, POLH, POLI, POLK, POLL, POLN, POLQ, POLR1A, POLR1B, POLR1C, POLR1E, POLR1F, POLR1G, POLR1H, POLR1HASP, POLR2B, POLR2C,
POLR2D, POLR2E, POLR2F, POLR2G, POLR2H, POLR2I, POLR2J, POLR2J3-UPK3BL2, POLR2J4, POLR2K, POLR2L, POLR2M, POLR3A, POLR3B, POLR3C, POLR3D, POLR3E, POLR3F, POLR3G, POLR3GL, POLR3H, POLR3K, POLRMT, POM121, POM121C,
POM121L2, POMGNT2, POMK, POMP, POMT1, POMT2, POMZP3, PON2, POP1, POP4, POP5, POP7, POR, PORCN, PORCN-DT, POT1, POTEF, POU2AF3, POU2F1, POU2F3, POU4F1, POU6F2, PPA1, PPA2, PPAN,
PPAN-P2RY11, PPARA, PPARD, PPARG, PPARGC1A, PPARGC1B, PPAT, PPCDC, PPCS, PPDPF, PPEF1, PPFIA1, PPFIA3, PPFIBP1, PPFIBP2, PPHLN1, PPIA, PPIAP68, PPIB, PPID, PPIE, PPIF, PPIG, PPIH, PPIL2,
PPIL3, PPIL4, PPIP5K2, PPM1A, PPM1B, PPM1D, PPM1F, PPM1G, PPM1H, PPM1J, PPM1K, PPM1K-DT, PPM1L, PPM1N, PPME1, PPOX, PPP1CA, PPP1CB, PPP1CC, PPP1R10, PPP1R11, PPP1R12A, PPP1R12B, PPP1R12C, PPP1R13B,
PPP1R13B-DT, PPP1R13L, PPP1R14B, PPP1R14B-AS1, PPP1R15A, PPP1R15B, PPP1R16A, PPP1R16B, PPP1R18, PPP1R1B, PPP1R2, PPP1R21, PPP1R26, PPP1R35, PPP1R37, PPP1R3B, PPP1R3C, PPP1R3D, PPP1R3E, PPP1R3F, PPP1R42, PPP1R7, PPP1R8, PPP1R9A, PPP1R9B,
PPP2CA, PPP2CB, PPP2R1A, PPP2R1B, PPP2R2A, PPP2R2D, PPP2R3B, PPP2R3C, PPP2R5A, PPP2R5B, PPP2R5C, PPP2R5D, PPP2R5E, PPP3CA, PPP3CA-DT, PPP3CB, PPP3CB-AS1, PPP3CC, PPP3R1, PPP4C, PPP4R1, PPP4R2, PPP4R3A, PPP4R3B, PPP4R3B-DT,
PPP4R4, PPP5C, PPP5D1P, PPP6C, PPP6R1, PPP6R2, PPP6R3, PPRC1, PPT1, PPT2, PPT2-EGFL8, PPTC7, PPWD1, PQBP1, PRADC1, PRAME, PRAME-AS, PRAP1, PRC1, PRCC, PRCD, PRCP, PRDM10, PRDM10-DT, PRDM11,
PRDM15, PRDM2, PRDM4, PRDM8, PRDX1, PRDX2, PRDX3, PRDX4, PRDX5, PRDX6, PREB, PRECSIT, PRELID1, PRELID2, PRELID3A, PRELID3B, PRELID3BP5, PREP, PREPL, PREX1, PRH1, PRH1-PRR4, PRICKLE3, PRIM1, PRIM2,
PRIMPOL, PRKAA1, PRKAA2, PRKAB1, PRKAB2, PRKACA, PRKACB, PRKAG1, PRKAR1A, PRKAR2A, PRKAR2A-AS1, PRKCA, PRKCD, PRKCE, PRKCH, PRKCI, PRKCSH, PRKCZ, PRKD2, PRKD3, PRKD3-DT, PRKDC, PRKN, PRKRA, PRKRIP1,
PRLHR, PRLR, PRM3, PRMT1, PRMT2, PRMT2IP, PRMT3, PRMT5, PRMT5-DT, PRMT6, PRMT7, PRMT9, PRNP, PRNT, PRO1804, PROC, PROCA1, PRORP, PRORSD1P, PROS1, PROSER1, PROSER2, PROSER2-AS1, PROSER3, PROX1,
PROX1-AS1, PROZ, PRP4K, PRPF18, PRPF19, PRPF3, PRPF31, PRPF38A, PRPF38B, PRPF39, PRPF39-DT, PRPF4, PRPF40A, PRPF40B, PRPF6, PRPF8, PRPH, PRPS1, PRPS2, PRPSAP1, PRPSAP2, PRR11, PRR12, PRR13, PRR14,
PRR14L, PRR15, PRR3, PRR36, PRR4, PRR5, PRR5-ARHGAP8, PRR7, PRRC1, PRRC2A, PRRC2B, PRRC2C, PRRG2, PRRT1, PRRT1B, PRRT2, PRRT3-AS1, PRSS16, PRSS21, PRSS23, PRSS27, PRSS30P, PRSS35, PRSS36, PRSS48,
PRSS51, PRTG, PRUNE1, PRUNE2, PRX, PRXL2A, PRXL2B, PRXL2C, PSAPL1, PSAT1, PSCA, PSD, PSD3, PSD4, PSEN1, PSEN2, PSENEN, PSIP1, PSKH1, PSKH2, PSMA1, PSMA2, PSMA2P3, PSMA3, PSMA3-AS1,
PSMA4, PSMA5, PSMA6, PSMA7, PSMB1, PSMB10, PSMB3, PSMB4, PSMB5, PSMB6, PSMB7, PSMB8, PSMB8-AS1, PSMB9, PSMC1, PSMC2, PSMC3, PSMC3IP, PSMC4, PSMC5, PSMC6, PSMD1, PSMD10, PSMD11, PSMD12,
PSMD13, PSMD14, PSMD14-DT, PSMD2, PSMD3, PSMD4, PSMD5, PSMD6, PSMD7, PSMD7-DT, PSMD8, PSMD9, PSME2, PSME2P3, PSME3, PSME3IP1, PSME4, PSMF1, PSMG1, PSMG2, PSMG3, PSMG3-AS1, PSMG4, PSORS1C1, PSPC1,
PSPH, PSRC1, PSTK, PSTPIP1, PTAR1, PTBP1, PTBP3, PTCD1, PTCD2, PTCD3, PTCH1, PTDSS1, PTDSS2, PTEN, PTER, PTGDR2, PTGER4, PTGES2, PTGES2-DT, PTGES3, PTGES3L, PTGES3L-AARSD1, PTGR1, PTGR2, PTGR3,
PTK2, PTK2B, PTK6, PTK7, PTMA, PTMS, PTOV1, PTOV1-AS1, PTP4A1, PTP4A2, PTPA, PTPDC1, PTPN1, PTPN11, PTPN12, PTPN14, PTPN18, PTPN2, PTPN22, PTPN23, PTPN23-DT, PTPN4, PTPN6, PTPN9, PTPRA,
PTPRF, PTPRG, PTPRH, PTPRJ, PTPRK, PTPRM, PTPRN, PTPRS, PTPRU, PTRH1, PTRH2, PTRHD1, PTS, PTTG1, PTTG1IP, PUF60, PUM1, PUM2, PUM3, PURA, PURB, PURG, PURPL, PUS1, PUS10,
PUS3, PUS7, PUS7L, PUSL1, PVALEF, PVT1, PWP1, PWWP2A, PWWP3A, PXDC1, PXK, PXMP2, PXMP4, PXN, PXN-AS1, PXT1, PXYLP1, PYCR1, PYCR2, PYCR3, PYGB, PYGL, PYGO2, PYM1, PYROXD1,
PYROXD2, PYURF, PYY, QARS1, QDPR, QKI, QNG1, QPCT, QPCTL, QRICH1, QRSL1, QSOX1, QSOX2, QTGAL, QTMAN, QTRT1, QTRT2, R3HCC1, R3HCC1L, R3HDM1, R3HDM2, R3HDM2-DT, R3HDM4, R3HDML-AS1, RAB10,
RAB11A, RAB11B, RAB11B-AS1, RAB11FIP1, RAB11FIP2, RAB11FIP3, RAB11FIP4, RAB11FIP5, RAB13, RAB14, RAB15, RAB17, RAB17-DT, RAB18, RAB1A, RAB1B, RAB20, RAB21, RAB22A, RAB23, RAB24, RAB25, RAB26, RAB27A, RAB28,
RAB29, RAB2A, RAB2B, RAB30, RAB30-DT, RAB31, RAB32, RAB33B, RAB33B-AS1, RAB35, RAB35-AS1, RAB36, RAB37, RAB39A, RAB39B, RAB3A, RAB3C, RAB3D, RAB3GAP2, RAB3IL1, RAB3IP, RAB3IP-DT, RAB40B, RAB40C, RAB42,
RAB43, RAB4A, RAB4A-AS1, RAB4B, RAB5A, RAB5B, RAB5C, RAB5IF, RAB6A, RAB7A, RAB8A, RAB8B, RAB9A, RABAC1, RABEP1, RABEP2, RABGAP1, RABGAP1L, RABGAP1L-DT, RABGEF1, RABGGTA, RABGGTB, RABL2A, RABL2B, RABL3,
RABL6, RAC1, RACGAP1, RACK1, RAD1, RAD17, RAD18, RAD21, RAD21L1, RAD23A, RAD23B, RAD50, RAD51, RAD51-AS1, RAD51AP1, RAD51AP2, RAD51B, RAD51C, RAD52, RAD54L, RAD9A, RAD9B, RADIL, RADX, RAE1,
RAET1E-AS1, RAET1G, RAET1M, RAF1, RAG1, RAG2, RAI1, RAI14, RALA, RALB, RALBP1, RALGAPA1, RALGAPA2, RALGAPB, RALGDS, RALGPS1, RALGPS2, RALY, RAMAC, RAMACL, RAMP1, RAN, RANBP1, RANBP10, RANBP2,
RANBP3, RANBP3-DT, RANBP6, RANBP9, RANGAP1, RANGRF, RAP1A, RAP1B, RAP1GAP, RAP1GDS1, RAP2A, RAP2C, RAP2C-AS1, RAPGEF1, RAPGEF2, RAPGEF3, RAPGEF5, RAPGEF6, RARA, RARB, RARG, RARS1, RARS2, RASA1, RASAL1,
RASAL2, RASAL2-AS1, RASD1, RASGRF1, RASGRF2, RASGRP2, RASGRP3, RASIP1, RASL11B, RASSF1, RASSF1-AS1, RASSF3, RASSF3-AS1, RASSF4, RASSF5, RASSF7, RASSF8, RASSF8-AS1, RAVER1, RAVER2, RB1, RB1-DT, RB1CC1, RBAK, RBAK-RBAKDN,
RBBP4, RBBP5, RBBP6, RBBP7, RBBP8, RBBP9, RBCK1, RBFA, RBFOX2, RBIS, RBKS, RBL1, RBL2, RBM10, RBM12, RBM14, RBM14-RBM4, RBM15, RBM15B, RBM17, RBM18, RBM19, RBM20, RBM22, RBM23,
RBM24, RBM25, RBM26, RBM26-AS1, RBM27, RBM27-POU4F3, RBM28, RBM3, RBM33, RBM33-DT, RBM34, RBM38, RBM39, RBM4, RBM41, RBM42, RBM45, RBM47, RBM48, RBM4B, RBM5, RBM6, RBM7, RBM8A, RBMS2,
RBMS3-AS3, RBMX, RBMX2, RBMXL1, RBP4, RBPJ, RBPJL, RBPMS, RBPMS-AS1, RBSN, RBX1, RC3H1, RC3H1-DT, RC3H2, RCAN1, RCAN2, RCAN2-DT, RCAN3, RCBTB2, RCC1, RCC1L, RCC2, RCC2-AS1, RCCD1, RCE1,
RCHY1, RCL1, RCN1, RCN2, RCN3, RCOR1, RCOR2, RCOR3, RDH10, RDH10-AS1, RDH11, RDH13, RDH14, RDH5, RDM1P5, RDX, RECQL, RECQL4, RECQL5, REDIC1, REEP3, REEP4, REEP5, REEP6, REG4,
REL, REL-DT, RELA, RELB, RELCH, RELL1, RELL2, RELN, RELT, REM2, REN, REP15, REPIN1, REPS1, REPS2, RER1, RERE, RERG, RERGL, RESF1, RESP18, REST, RETREG2, RETREG3, RETSAT,
REV1, REV3L, REX1BD, REXO1, REXO2, REXO4, REXO5, RF02164, RFC1, RFC2, RFC3, RFC4, RFC5, RFESD, RFFL, RFK, RFNG, RFPL2, RFPL3S, RFT1, RFWD3, RFX1, RFX2, RFX3, RFX5,
RFX5-AS1, RFXANK, RFXAP, RGL1, RGL2, RGL3, RGMB, RGMB-AS1, RGN, RGP1, RGPD2, RGPD8, RGS10, RGS11, RGS12, RGS14, RGS2, RGS20, RGS3, RGS4, RGS5, RGS9, RGS9BP, RGSL1, RHBDD1,
RHBDD2, RHBDD3, RHBDF1, RHBDF2, RHBG, RHCE, RHEB, RHEBL1, RHEX, RHNO1, RHOA, RHOB, RHOBTB1, RHOBTB2, RHOBTB2-AS1, RHOBTB3, RHOC, RHOF, RHOG, RHOH, RHOJ, RHOQ, RHOT1, RHOT2, RHPN1,
RHPN1-AS1, RHPN2, RIBC1, RIC1, RIC8A, RIC8B, RICTOR, RIDA, RIF1, RIGI, RIIAD1, RILP, RILPL2, RIMKLA, RIMKLB, RIMOC1, RIMS3, RIN1, RING1, RINL, RINT1, RIOK1, RIOK2, RIOK3, RIOX1,
RIOX2, RIPK1, RIPK2, RIPK4, RIPOR1, RIPOR2, RIT1, RITA1, RLF, RLIG1, RLIM, RMC1, RMDN1, RMDN2, RMDN3, RMI1, RMI2, RMND1, RMND5A, RMND5B, RMP24, RMP64, RMRP, RN7SK, RN7SKP114,
RN7SKP119, RN7SKP152, RN7SKP175, RN7SKP192, RN7SKP193, RN7SKP91, RN7SKP92, RN7SL1, RN7SL105P, RN7SL160P, RN7SL2, RN7SL211P, RN7SL296P, RN7SL3, RN7SL346P, RN7SL363P, RN7SL382P, RN7SL444P, RN7SL45P, RN7SL513P, RN7SL519P, RN7SL521P, RN7SL525P, RN7SL621P, RN7SL635P,
RN7SL648P, RN7SL684P, RN7SL688P, RN7SL736P, RN7SL774P, RN7SL784P, RN7SL832P, RNA5SP146, RNA5SP155, RNA5SP19, RNA5SP21, RNA5SP221, RNA5SP237, RNA5SP242, RNA5SP243, RNA5SP283, RNA5SP323, RNA5SP324, RNA5SP40, RNA5SP429, RNA5SP448, RNA5SP452, RNA5SP456, RNA5SP463, RNA5SP477,
RNA5SP481, RNA5SP490, RNA5SP60, RNASE11, RNASE4, RNASEH1, RNASEH1-DT, RNASEH2A, RNASEH2B, RNASEH2C, RNASEK, RNASEK-C17orf49, RNASET2, RND1, RND2, RND3, RNF10, RNF103, RNF103-CHMP3, RNF11, RNF111, RNF113A, RNF114, RNF115, RNF121,
RNF122, RNF123, RNF125, RNF126, RNF128, RNF13, RNF130, RNF138, RNF139, RNF139-DT, RNF14, RNF141, RNF144B, RNF145, RNF146, RNF149, RNF150, RNF157, RNF157-AS1, RNF166, RNF167, RNF168, RNF169, RNF170, RNF181,
RNF183, RNF185, RNF186, RNF187, RNF19A, RNF19B, RNF20, RNF207, RNF208, RNF212, RNF213, RNF213-AS1, RNF214, RNF215, RNF216, RNF216P1, RNF220, RNF227, RNF24, RNF25, RNF26, RNF31, RNF34, RNF38, RNF39,
RNF4, RNF40, RNF41, RNF43, RNF44, RNF5, RNF6, RNF7, RNF8, RNFT1, RNFT1-DT, RNFT2, RNGTT, RNH1, RNMT, RNPC3, RNPC3-DT, RNPEPL1, RNPS1, RNU1-1, RNU1-108P, RNU1-2, RNU1-38P, RNU1-47P, RNU1-6P,
RNU1-8P, RNU11, RNU12, RNU2-17P, RNU2-2, RNU2-37P, RNU2-63P, RNU4-1, RNU4-2, RNU4-67P, RNU4-86P, RNU4ATAC, RNU4ATAC18P, RNU5A-1, RNU5A-8P, RNU5B-1, RNU5D-1, RNU5E-1, RNU5E-4P, RNU5F-1, RNU6-1, RNU6-1031P, RNU6-1160P, RNU6-1177P, RNU6-1191P,
RNU6-1219P, RNU6-1276P, RNU6-1309P, RNU6-169P, RNU6-181P, RNU6-189P, RNU6-2, RNU6-237P, RNU6-287P, RNU6-316P, RNU6-317P, RNU6-323P, RNU6-409P, RNU6-430P, RNU6-433P, RNU6-559P, RNU6-563P, RNU6-599P, RNU6-645P, RNU6-678P, RNU6-7, RNU6-707P, RNU6-714P, RNU6-728P, RNU6-743P,
RNU6-745P, RNU6-8, RNU6-821P, RNU6-826P, RNU6-841P, RNU6-859P, RNU6-883P, RNU6-9, RNU6-919P, RNU6-92P, RNU6-951P, RNU6-957P, RNU6-992P, RNU6ATAC, RNU7-1, RNU7-124P, RNU7-160P, RNU7-195P, RNU7-27P, RNU7-70P, RNVU1-14, RNVU1-15, RNVU1-19, RNVU1-2, RNVU1-21,
RNVU1-22, RNVU1-23, RNVU1-24, RNVU1-26, RNVU1-27, RNVU1-28, RNVU1-2A, RNVU1-3, RNVU1-31, RNVU1-34, RNVU1-4, RNVU1-6, RNVU1-7, RNY1, RNY3, RNY3P16, RNY4, RNY4P10, RO60, ROBO1, ROBO3, ROBO4, ROCK1, ROCK1P1, ROCK2,
ROGDI, ROM1, ROMO1, ROR1, ROR2, RORA, RORA-AS1, RORC, RP2, RP9, RPA1, RPA2, RPA3, RPAIN, RPAP1, RPAP2, RPAP3, RPE, RPEL1, RPF1, RPF2, RPGR, RPGRIP1L, RPH3A, RPH3AL,
RPIA, RPL10, RPL10A, RPL11, RPL12, RPL12P3, RPL13, RPL13A, RPL13AP19, RPL13P5, RPL14, RPL15, RPL17, RPL17-C18orf32, RPL18, RPL18A, RPL19, RPL21, RPL21P25, RPL21P42, RPL21P43, RPL22, RPL22L1, RPL23, RPL23A,
RPL23AP21, RPL23AP7, RPL23AP79, RPL23AP82, RPL23AP85, RPL24, RPL26, RPL26L1, RPL26L1-AS1, RPL27, RPL27A, RPL28, RPL29, RPL3, RPL30, RPL31, RPL31P24, RPL32, RPL32P22, RPL32P3, RPL34, RPL34-DT, RPL34P1, RPL34P29, RPL35,
RPL35A, RPL35AP17, RPL36, RPL36A, RPL36A-HNRNPH2, RPL36AL, RPL37, RPL37A, RPL37A-DT, RPL38, RPL39, RPL4, RPL41, RPL4P6, RPL5, RPL5P11, RPL6, RPL7A, RPL7AP83, RPL7L1, RPL7P3, RPL7P30, RPL7P44, RPL8, RPL9,
RPL9P14, RPL9P24, RPLP0, RPLP0P12, RPLP0P2, RPLP1, RPLP2, RPN1, RPN2, RPP14, RPP21, RPP25L, RPP30, RPP38, RPP38-DT, RPP40, RPPH1, RPRD1A, RPRD1B, RPRD2, RPRM, RPS10, RPS10-NUDT3, RPS11, RPS12,
RPS13, RPS14, RPS15, RPS15A, RPS16, RPS17, RPS18, RPS19, RPS19BP1, RPS2, RPS20, RPS20P28, RPS20P29, RPS21, RPS21-DT, RPS23, RPS24, RPS25, RPS26, RPS27, RPS27A, RPS27L, RPS28, RPS29, RPS2P32,
RPS2P37, RPS3, RPS3A, RPS4X, RPS4XP16, RPS4Y1, RPS5, RPS6, RPS6KA1, RPS6KA2, RPS6KA2-IT1, RPS6KA3, RPS6KA5, RPS6KB1, RPS6KB2, RPS6KC1, RPS6KL1, RPS6P17, RPS7, RPS7P1, RPS8, RPS9, RPSA, RPSAP31, RPSAP54,
RPSAP65, RPTOR, RPUSD1, RPUSD2, RPUSD3, RRAD, RRAGA, RRAGB, RRAGC, RRAGC-DT, RRAS, RRAS2, RRBP1, RREB1, RRM1, RRM2, RRM2B, RRN3, RRP1, RRP12, RRP15, RRP1B, RRP36, RRP7A, RRP7BP,
RRP8, RRP9, RRS1, RRS1-DT, RSAD1, RSBN1, RSBN1L, RSF1, RSL1D1, RSL24D1, RSPH1, RSPH1-DT, RSPH14, RSPH3, RSPRY1, RSRC1, RSRC2, RSRP1, RSU1, RTBDN, RTBDN-AS1, RTCA, RTCB, RTEL1, RTEL1-TNFRSF6B,
RTF1, RTF2, RTKN, RTKN2, RTL10, RTL8C, RTL9, RTN2, RTN3, RTN4, RTN4IP1, RTN4RL1, RTN4RL2, RTRAF, RTTN, RUBCN, RUFY1, RUFY2, RUFY3, RUFY4, RUMY1, RUMY2, RUNDC1, RUNDC3A, RUNDC3B,
RUSC1, RUSC2, RUSF1, RUSF1-DT, RUVBL1, RUVBL1-AS1, RUVBL2, RWDD1, RWDD2A, RWDD2B, RWDD3, RWDD3-DT, RWDD4, RXRB, RYK, RYR2, RYR3, S100A1, S100A10, S100A11, S100A13, S100A14, S100A16, S100A2, S100A4,
S100A9, S100P, S100PBP, S1PR2, S1PR4, S1PR5, SAA4, SAAL1, SAC3D1, SACK1A, SACK1D, SACK1G, SACK1H, SACM1L, SAE1, SAFB, SAFB2, SALL1, SALL2, SAMD10, SAMD11, SAMD12, SAMD13, SAMD14, SAMD15,
SAMD4A, SAMD4B, SAMD8, SAMD9, SAMHD1, SAMM50, SAMSN1-AS1, SAMTOR, SANBR, SAP130, SAP18, SAP30, SAP30-DT, SAP30BP, SAP30L, SAP30L-AS1, SAPCD1, SAPCD2, SAR1A, SAR1B, SARAF, SARDH, SARM1, SARNP, SARS1,
SARS2, SART1, SART3, SASH1, SASS6, SAT1, SAT1-DT, SAT2, SATB2, SATB2-AS1, SAV1, SAXO1, SAXO2, SAXO3, SAXO4, SAXO6, SBDS, SBDSP1, SBF1, SBF2, SBF2-AS1, SBK2, SBNO1, SBNO1-AS1, SBNO2,
SC5D, SCAANT1, SCAF1, SCAF11, SCAF4, SCAF8, SCAI, SCAMP1, SCAMP1-AS1, SCAMP2, SCAMP3, SCAMP4, SCAMP5, SCAND1, SCAND3, SCAND3-AS1, SCAP, SCAPER, SCARA3, SCARA5, SCARB1, SCARB2, SCARNA16, SCARNA17, SCARNA2,
SCAT1, SCAT2, SCAT8, SCCPDH, SCD, SCFD1, SCFD2, SCG2, SCG3, SCG5, SCGB1C2, SCGB2B2, SCGN, SCIRT, SCLT1, SCLY, SCMH1-DT, SCML1, SCN1A, SCN2A, SCN3A, SCN4A, SCN4B, SCN8A, SCN9A,
SCNN1A, SCNN1D, SCNN1G, SCO1, SCO2, SCOC, SCP2, SCPEP1, SCRIB, SCRN2, SCRN3, SCRT1, SCTR-AS1, SCUBE1, SCUBE2, SCYL1, SCYL2, SCYL3, SDAD1, SDAD1P1, SDC1, SDC2, SDC4, SDCBP, SDCBP2,
SDCBP2-AS1, SDCCAG8, SDE2, SDF2, SDF2L1, SDF4, SDHA, SDHAF1, SDHAF2, SDHAF3, SDHAP1, SDHAP3, SDHB, SDHC, SDHD, SDK1, SDK2, SDR39U1, SEC11A, SEC11C, SEC13, SEC14L1, SEC14L5, SEC16A, SEC1P,
SEC22A, SEC22B, SEC22C, SEC23A, SEC23A-AS1, SEC23B, SEC23IP, SEC24A, SEC24B, SEC24B-AS1, SEC24C, SEC24D, SEC31A, SEC31B, SEC61A1, SEC61A2, SEC61B, SEC61G, SEC61G-DT, SEC62, SEC63, SECISBP2, SECISBP2L, SECTM1, SEH1L,
SEL1L, SEL1L2, SEL1L3, SELENBP1, SELENOF, SELENOH, SELENOI, SELENOK, SELENOM, SELENOO, SELENOOLP, SELENOP, SELENOS, SELENOT, SELENOW, SELL, SEM1, SEMA3B, SEMA3C, SEMA3D, SEMA3G, SEMA4B, SEMA4C, SEMA4F, SEMA4G,
SEMA6A, SEMA6C, SEMA7A, SENP1, SENP2, SENP3, SENP5, SENP7, SENP8, SEPHS1, SEPSECS, SEPTIN1, SEPTIN10, SEPTIN11, SEPTIN2, SEPTIN6, SEPTIN7, SEPTIN7-DT, SEPTIN7P1, SEPTIN7P11, SEPTIN7P13, SEPTIN7P2, SEPTIN7P9, SEPTIN8, SEPTIN9,
SERAC1, SERBP1, SERF2, SERGEF, SERINC1, SERINC3, SERINC4, SERINC5, SERP1, SERPINA1, SERPINA10, SERPINA11, SERPINA12, SERPINA3, SERPINA5, SERPINA6, SERPINA7, SERPINB1, SERPINB6, SERPINB8, SERPINB9, SERPINE1, SERPINE2, SERPINF1, SERPINF2,
SERPINH1, SERPINI1, SERTAD1, SERTAD2, SERTAD3, SERTAD3-AS1, SERTAD4, SESN1, SESN2, SESN3, SESTD1, SET, SETBP1, SETBP1-DT, SETD1A, SETD2, SETD3, SETD5, SETD6, SETD9, SETDB1, SETDB2, SETMAR, SETX, SEZ6,
SEZ6L, SEZ6L2, SF1, SF3A1, SF3A2, SF3A3, SF3B1, SF3B2, SF3B3, SF3B4, SF3B5, SF3B6, SFI1, SFN, SFPQ, SFR1, SFRP4, SFSWAP, SFT2D1, SFT2D2, SFT2D3, SFTA2, SFXN1, SFXN2, SFXN3,
SFXN4, SFXN5, SGCE, SGF29, SGK1, SGK2, SGK3, SGMS1, SGO1, SGO2, SGSM1, SGSM2, SGSM3, SGTA, SGTB, SH2B1, SH2B2, SH2B3, SH2D2A, SH2D3A, SH2D3C, SH2D4A, SH2D5, SH2D6, SH2D7,
SH3BGR, SH3BGRL, SH3BGRL2, SH3BGRL3, SH3BP1, SH3BP2, SH3BP4, SH3BP5L, SH3D19, SH3GL1, SH3GLB1, SH3GLB2, SH3KBP1, SH3PXD2A, SH3PXD2B, SH3RF1, SH3RF2, SH3TC1, SH3YL1, SHANK2, SHARPIN, SHB, SHBG, SHC1, SHC2,
SHC4, SHCBP1, SHF, SHFL, SHH, SHISA5, SHKBP1, SHLD1, SHLD2, SHLD3, SHMT1, SHMT2, SHOC1, SHOC2, SHPK, SHPRH, SHQ1, SHROOM1, SHTN1, SIAE, SIAH1, SIAH2, SIDT2, SIGIRR, SIGMAR1,
SIK2, SIK3, SIKE1, SIL1, SIN3A, SIN3B, SINHCAF, SIPA1, SIPA1L1, SIPA1L3, SIRAL2, SIRT1, SIRT2, SIRT3, SIRT4, SIRT5, SIRT6, SIRT7, SIVA1, SIX1, SIX4, SIX5, SKA1, SKA2, SKA3,
SKAP1, SKAP2, SKI, SKIC2, SKIC3, SKIC8, SKIDA1, SKIL, SKOR2, SKP1, SKP2, SLAIN1, SLAIN2, SLAMF8, SLBP, SLC10A3, SLC10A7, SLC11A1, SLC11A2, SLC12A1, SLC12A2, SLC12A2-DT, SLC12A4, SLC12A5, SLC12A5-AS1,
SLC12A6, SLC12A9, SLC12A9-AS1, SLC13A3, SLC13A5, SLC14A1, SLC14A2, SLC15A4, SLC16A1, SLC16A10, SLC16A13, SLC16A3, SLC16A5, SLC16A6, SLC17A1, SLC17A2, SLC17A5, SLC17A6, SLC17A7, SLC17A9, SLC18B1, SLC19A1, SLC19A2, SLC1A4, SLC1A5,
SLC1A7, SLC20A1, SLC20A2, SLC22A10, SLC22A11, SLC22A12, SLC22A14, SLC22A15, SLC22A17, SLC22A23, SLC22A25, SLC22A31, SLC22A4, SLC22A5, SLC22A8, SLC22A9, SLC23A1, SLC23A2, SLC24A1, SLC25A1, SLC25A10, SLC25A11, SLC25A12, SLC25A13, SLC25A14,
SLC25A15, SLC25A16, SLC25A17, SLC25A18, SLC25A19, SLC25A20, SLC25A21, SLC25A22, SLC25A23, SLC25A25, SLC25A26, SLC25A27, SLC25A28, SLC25A29, SLC25A3, SLC25A30, SLC25A32, SLC25A33, SLC25A34, SLC25A35, SLC25A36, SLC25A37, SLC25A38, SLC25A39, SLC25A4,
SLC25A40, SLC25A42, SLC25A43, SLC25A44, SLC25A45, SLC25A46, SLC25A47, SLC25A48, SLC25A5, SLC25A5-AS1, SLC25A51, SLC25A53, SLC25A6, SLC26A1, SLC26A2, SLC26A6, SLC27A1, SLC27A2, SLC27A4, SLC27A5, SLC28A1, SLC28A2-AS1, SLC29A1, SLC29A3, SLC29A4,
SLC2A1, SLC2A1-DT, SLC2A10, SLC2A11, SLC2A12, SLC2A14, SLC2A2, SLC2A3, SLC2A4, SLC2A4RG, SLC2A5, SLC2A6, SLC2A8, SLC2A9, SLC2A9-AS1, SLC30A1, SLC30A10, SLC30A5, SLC30A6, SLC30A6-DT, SLC30A7, SLC30A9, SLC31A1, SLC31A2, SLC33A1,
SLC33A2, SLC34A1, SLC34A3, SLC35A2, SLC35A3, SLC35A4, SLC35A5, SLC35B1, SLC35B2, SLC35B3, SLC35B4, SLC35C1, SLC35D1, SLC35D2, SLC35D4, SLC35E1, SLC35E2B, SLC35E3, SLC35F1, SLC35F5, SLC35F6, SLC35G2, SLC35H1, SLC36A1, SLC36A3,
SLC36A4, SLC37A3, SLC37A4, SLC38A1, SLC38A10, SLC38A11, SLC38A12, SLC38A2, SLC38A2-AS1, SLC38A4, SLC38A4-AS1, SLC38A6, SLC38A7, SLC38A9, SLC39A1, SLC39A10, SLC39A11, SLC39A13, SLC39A14, SLC39A3, SLC39A4, SLC39A5, SLC39A6, SLC39A7, SLC39A8,
SLC39A9, SLC3A2, SLC40A1, SLC41A1, SLC41A2, SLC41A3, SLC41A3-AS1, SLC43A2, SLC44A1, SLC44A3, SLC44A3-AS1, SLC44A4, SLC45A4, SLC46A1, SLC46A3, SLC47A1, SLC48A1, SLC49A4, SLC4A1AP, SLC4A2, SLC4A3, SLC4A5, SLC4A7, SLC51A, SLC51B,
SLC52A2, SLC5A10, SLC5A11, SLC5A2, SLC5A4-AS1, SLC5A6, SLC5A9, SLC60A1, SLC60A2, SLC60A2-DT, SLC61A1, SLC66A1, SLC66A2, SLC66A3, SLC67A1, SLC67A1-AS, SLC67A2, SLC68A1, SLC6A12, SLC6A13, SLC6A4, SLC6A6, SLC6A9, SLC71A1, SLC71A2,
SLC71A3P, SLC75A1, SLC7A1, SLC7A11, SLC7A2, SLC7A5, SLC7A6, SLC7A6OS, SLC7A7, SLC7A9, SLC8A2, SLC8B1, SLC9A1, SLC9A3-OT1, SLC9A5, SLC9A6, SLC9A8, SLC9B1, SLC9B2, SLC9D1, SLCO2A1, SLCO2B1, SLCO4A1, SLCO4A1-AS1, SLCO4C1,
SLEAR, SLF1, SLF2, SLFN5, SLIRP, SLIT1, SLIT3, SLK, SLMAP, SLTM, SLU7, SLX4, SLX4IP, SLX9, SMAD2, SMAD3, SMAD3-AS1, SMAD4, SMAD5, SMAD6, SMAD7, SMAGP, SMAP1, SMAP2, SMARCA1,
SMARCA2, SMARCA4, SMARCA5, SMARCAD1, SMARCAD1-DT, SMARCAL1, SMARCB1, SMARCC1, SMARCC2, SMARCD1, SMARCD2, SMARCE1, SMC1A, SMC3, SMC4, SMC5, SMC6, SMCHD1, SMCO4, SMCR8, SMDT1, SMG1, SMG1P1, SMG1P3, SMG1P5

Factor: ATF1 (activating transcription factor 1)
